Organism: Homo sapiens
Source: ChEA3, Enrichr query co-occurrence library
Content: the 300 genes that most often appear with the factor in gene lists submitted for enrichment analysis

Co-occurring genes (298):
NCOA3, PDPK1, NCOR1, NFAT5, EP300, LCOR, AFF4, CHD6, TRAF3, CREBBP, ASH1L, TNRC6B, NR3C1, SP1, EGR1, NCOA2, KMT2C, NF1, NIPBL, BHLHE40, SRCAP, CHD9, GSK3B, KMT2A, TAOK1,
BPTF, PIK3R1, FOXP1, ZNF148, WNK1, TCF12, ARID1A, RORA, NFIA, EFNA2, IGF1R, RREB1, FOXO3, JUN, CREB1, MBNL1, CHD2, MEF2A, PHIP, MYCBP2, NFIB, BRWD1, BIRC6, HHAT, SP3,
CBL, PHC3, ELK4, MED13L, STAT3, CLOCK, UTRN, TCF7L2, ZFHX3, CTDSP2, ATF7IP, PKN1, KIF1B, WDFY3, ATXN1, TBL1XR1, NFIC, MAPK1, SMG1, BMPR2, JMJD1C, LRIG1, HIF1A, ZEB1, LPP,
PRRC2C, ARID2, NCOR2, MGAM, PTEN, USP34, AGO2, KLHL24, MACF1, POLR1G, SPAG9, HUWE1, ARID1B, ATRX, MED13, XRN1, HERC1, ZMYND8, CUX1, SMAD3, DDX6, ERBIN, ZBTB20, YY1, MYC,
ZNF292, ANKRD17, HNRNPU, HOOK3, PBRM1, BCLAF1, RICTOR, NRIP1, FOS, TRIP12, SETD2, ANKRD11, DYRK1A, PRKCSH, DDR2, SPEN, TRIO, NLRP6, SPTBN1, FOXN3, HECTD1, TNPO1, HOOK2, AAK1, PIGU,
AHNAK, PXDN, SBNO1, SON, CELF2, SMAD4, ARID5B, MELTF, SETD5, NUCKS1, AFF1, AKAP13, KAT6A, NCOA1, MIB1, CREBRF, ARHGEF12, CPEB4, MEF2D, KMT2E, GNPDA1, CEP350, HIPK3, CHD7, PRKCA,
APC, SP4, ELF2, FOSL2, PUM2, HIPK2, ETS1, BBX, SIN3A, UBR5, GATAD2B, HIVEP2, ITPR1, OSBPL8, GDNF, ZMYM2, FRYL, GTF2I, ATM, ROCK2, SSH2, MDM4, POU2F1, CDK6, CTNNB1,
HIVEP1, POLR2A, NUFIP2, UBE3A, AURKB, RERE, RSF1, MEF2C, MAP3K1, KLF12, ARID4B, NSD1, STAT1, TRIM33, ANKRD12, VPS13C, RUNX1, CTCF, PRRC2B, ARHGAP5, PRDM2, SMARCA2, KLF6, SMAD2, FOXO1,
BAZ2B, HOOK1, REL, ARID4A, NFATC3, MKLN1, PHF3, KLF3, TNKS, SMARCC1, SMARCA4, ATP2A2, UBN2, KIDINS220, PIK3CA, KLF4, HDAC4, FLNB, MYO5A, HSPA8, CELSR1, EPRS1, TET2, DLEC1, SOS1,
AKAP11, BCL6, VPS13B, ADNP, FOXK1, INSL6, PAFAH1B1, PIKFYVE, DPYSL2, KAT6B, NSD3, REV3L, PPP1R12A, KLF7, NKTR, LNPEP, AKT3, KDM5A, RTN4, MSI2, RC3H2, RBM33, REST, TET3, CNOT1,
TAB2, MRTFA, NFKB1, TEAD1, IRS2, DICER1, DLGAP5, JARID2, CCNT2, AKAP9, ASAP1, ZBTB44, ETV6, PIK3C2A, ZKSCAN1, RB1CC1, CLTC, ANK3, ASXL2, PUM1, LRP6, ATXN7, ADD3, DST, HIPK1,
EIF4G3, KLF13, IL6ST, SCAF11, CDKN1A, PDS5A, NR1D2, BCL2L11, SORL1, SMAD5, PDS5B, SIRT1, SRRM2, JUND, ZEB2, TNRC6A, PSD3, SRSF1, RBM39, RAPGEF2, FBXW7, HP1BP3, DYNC1H1

Transcription factor: NR2C2 (nuclear receptor subfamily 2 group C member 2)
